# PMC5923349 F2

Organism: Homo sapiens
Source: Enrichr library PFOCR Pathways 2023
Set type: genes read from a pathway figure of a published paper
Resource: https://pfocr.wikipathways.org/

Genes (13):
CXCL1, IL1B, CCL2, CXCR2, IL10, CXCL3, SAV1, CXCL5, CXCL2, CCL12, CSF1, MST1, TAFAZZIN

Study: PMC5923349
